DMRT3 (doublesex and mab-3 related transcription factor 3)
Homo sapiens, ChEA3 tissue library, fibroblast

Content: genes co-expressed with the factor in samples of this tissue

Co-expressed genes (300):
GPR174 TMEM95 HOMER2P2 TEDDM2P LL22NC03-123E1.5 EPYC OR2H5P KRTAP10-1 FAM50A CASP8 RP11-578F21.4 NKX2-4 DPPA2P4 TRAJ33 CILP LGI2 MMP9 RP11-666A1.4 PKNOX2 RP11-210L7.1 PLA2G2A PADI6 AMOT RP11-386M24.5 RP11-322N21.2
CTD-2336O2.2 RP6-24A23.6 E2F6P4 PDX1 LRRC74A HEY1 OCA2 RNASE6 CDX2 POU4F1 IRS4 DNM1P17 AP000358.5 BARHL2 RUFY4 SLC45A2 IRF8 MAPKAPK5P1 CLEC4F NCF4 RHOXF1P3 PRDM13 TYRP1 RPS2 SPATA20P1
SYT14P1 HOXD13 DCT CD207 RP11-510M2.8 TSPAN7 OLFML2B EN2 HOXB9 ACP5 SPI1 LBX1 SFRP4 TRAV38-1 TSC22D3 FMO1 EEF1GP6 CTC-459F4.7 SNX10 SPDYC RP11-18O11.2 HMX1 GUCY2D FOXC1 CA2
LEF1 ZNF703 CSF1R TSPY18P TSPY19P RADX RP11-697G4.4 SPINK2 VSIG4 MMP13 SHISA8 NKX2-5 RP11-758B24.1 TCN1 RASGEF1C HS6ST2 DTX1 SMOC2 DIPK1C PRAME RPL12P46 ZNF768 TYROBP GAB2 RP11-17G11.1
DUSP15 NUP62CL CYP4F32P GSTM3P1 UBE2QL1 RPS4X BMP8A ZFHX3 F5 FLT4 RNF144A BMP8B GBX1 OR5AK4P SLCO1C1 OLIG1 ESX1 ADGRF5 HAPLN2 AL049872.1 SOX10 UBA52P9 SMIM45 DADB-110M10.7 XXBAC-BPG32J3.19
CILP2 FREM1 CMTM8 BHLHE41 OR11H12 ATF3 BUB1P1 BCOR ITPKB HEYL HSPE1P23 OR7G1 HSPA7 RASD1 CBY2 PARP1 LST1 FOXN4 ATP5MGP6 AC006445.1 TP53TG3GP RP11-244B22.7 C3 IGLVIVOR22-1 REPS2
TNFSF11 SPON1 SPATA8 HELT IGHV1-12 ZIC5 CKMT1B CTSH DNM1P38 ZNF704 EGLN3 RHOXF1P1 CA8 PRSS30P RP11-321L2.3 RHOXF1 JUN CPSF1P1 TENT5D FOLR2 UNC5C COL2A1 RP11-570J4.2 PYGL RP11-432M8.3
SP8 GPR27 CCL19 RP11-60E8.4 RPL39 GPC3 BMP15 CSPG5 RP11-47G11.2 MTND3P12 RPL13AP CPXM1 LAPTM5 RGS1 TRAJ21 RPL5P16 COL10A1 CLSTN3 AL589743.1 IGHV1OR16-3 CDC7 ZNF711 STUM SLAIN1 TOMM20
RARRES1 APOD TUBBP5 CDC25A SFRP2 NGFR RNF19B ZBED10P RPL4 NRXN2 ODF4 MAGEB18 TRPM1 CSNK1E CDH19 NHLH2 S100B C11orf96 EZHIP HTRA3 RNF138 SMR3B DUSP9 PLEK RBM11
FOXRED2 CKMT1A RP11-777B9.5 KIAA1217 GSC ZCCHC12 DHFR H2BW1 PSMA8 EGR3 EGR2 HSPA6 GUCY1A1 POM121L2 SFMBT2 HOXC12 RP11-43P8.2 PRF1 PCDH19 CRYGD NRARP RP11-122G18.9 ZBTB10 RAC3 TUBB4A
CD300A KRTAP19-1 RP11-715I4.1 FAM199X KLHL14 EEF1G DIPK1B TYR MARCO ADAM30 KHDRBS1 BHLHE40 HES4 MLANA RP11-178C3.7 SMC1A ZNF24 PRRT4 RP3-382I10.2 COQ8A PER1 NKX3-2 TGFB3 NUP133 LMTK1
EXO1 FNDC1 POU3F3 TAS2R2 RPL41P2 BCL6B CDH23 H1-0 RARRES2 AP000936.1 TNFSF10 MAGEA2B FAM170A YBX3 KRTAP21-4P BMP7 GAS7 BIRC7 CEBPA RP11-261B23.1 SIGLEC7 DNAJA4 RAX PNRC1 GASK1A
